END-STAGE KIDNEY DISEASE
Homo sapiens, Enrichr library GWAS Catalog 2025

Set type: genes mapped to variants associated with a trait
Resource: https://www.ebi.ac.uk/gwas

Genes (11):
- APOL1 (apolipoprotein L1)
- FOXB2 (forkhead box B2)
- FTO (FTO alpha-ketoglutarate dependent dioxygenase)
- GIPC2 (GIPC PDZ domain containing family member 2)
- HS3ST3B1 (heparan sulfate-glucosamine 3-sulfotransferase 3B1)
- IRX3 (iroquois homeobox 3)
- LUZP2 (leucine zipper protein 2)
- NDST3 (N-deacetylase and N-sulfotransferase 3)
- PELI2 (pellino E3 ubiquitin protein ligase family member 2)
- THSD7A (thrombospondin type 1 domain containing 7A)
- ZAR1L (zygote arrest 1 like)
